# ATP:ADP antiporter activity

Organism: Dictyostelium discoideum
Source: Gene Ontology annotations
Aspect: molecular function
Evidence codes: IBA biological aspect of ancestor; IEA electronic annotation; ISS sequence or structural similarity

Catalysis of the reaction: ATP(out) + ADP(in) = ATP(in) + ADP(out).

Genes annotated directly (1):
- ancA (ADP/ATP translocase): enables, IEA; ISS; IBA; ISS PMID:10092866

Identifier: GO:0005471
Synonyms: adenine nucleotide translocase; ADP/ATP carrier protein; ADP/ATP translocase; ATP/ADP exchange; ATP/ADP exchanger
Parent terms: is a ATP transmembrane transporter activity; is a ADP transmembrane transporter activity; is a antiporter activity
